# MP_DECREASED_RIB_NUMBER

Organism: Mus musculus
Source: MSigDB 2026.2.Mm, Mammalian Phenotype Ontology

fewer than normal numbers of the pairs of bony structures that make up the body wall

Members (57):
- Nacc1 (nucleus accumbens associated 1, BEN and BTB (POZ) domain containing)
- Axin1 (axin 1)
- Dll3 (delta like canonical Notch ligand 3)
- Bmp4 (bone morphogenetic protein 4)
- Flnb (filamin, beta)
- Zc3hc1 (zinc finger, C3HC type 1)
- Hoxa11 (homeobox A11)
- Wbp11 (WW domain binding protein 11)
- Msgn1 (mesogenin 1)
- Shh (sonic hedgehog signaling molecule)
- Atpaf2 (ATP synthase mitochondrial F1 complex assembly factor 2)
- Brd2 (bromodomain containing 2)
- Wfikkn1 (WAP, FS, Ig, KU, and NTR-containing protein 1)
- Mllt3 (myeloid/lymphoid or mixed-lineage leukemia; translocated to, 3)
- Arl4d (ADP-ribosylation factor-like 4D)
- Hoxb7 (homeobox B7)
- Vrtn (vertebrae development associated)
- Ppp5c (protein phosphatase 5, catalytic subunit)
- H13 (histocompatibility 13)
- Pds5b (PDS5 cohesin associated factor B)
- St18 (suppression of tumorigenicity 18)
- Bmp7 (bone morphogenetic protein 7)
- Polr1e (polymerase (RNA) I polypeptide E)
- Hoxc10 (homeobox C10)
- Zic3 (zinc finger protein of the cerebellum 3)
- Dusp4 (dual specificity phosphatase 4)
- Cir1
- Kmt2a (lysine (K)-specific methyltransferase 2A)
- T (brachyury, T-box transcription factor T)
- Foxc2 (forkhead box C2)
- Psen1 (presenilin 1)
- Chtop (chromatin target of PRMT1)
- Ripply2 (ripply transcriptional repressor 2)
- Mdfi (MyoD family inhibitor)
- Cdx1 (caudal type homeobox 1)
- En1 (engrailed 1)
- Bmper (BMP-binding endothelial regulator)
- Ptch1 (patched 1)
- Ndc1 (NDC1 transmembrane nucleoporin)
- Tcf15 (transcription factor 15)
- Fst (follistatin)
- Psip1 (PC4 and SFRS1 interacting protein 1)
- Uncx (UNC homeobox)
- Setd1a (SET domain containing 1A)
- Hes7 (hes family bHLH transcription factor 7)
- Hira (histone cell cycle regulator)
- Wdr35 (WD repeat domain 35)
- Bmp5 (bone morphogenetic protein 5)
- Lfng (LFNG O-fucosylpeptide 3-beta-N-acetylglucosaminyltransferase)
- Vangl2 (VANGL planar cell polarity 2)
- Map3k4 (mitogen-activated protein kinase kinase kinase 4)
- Slc35a3 (solute carrier family 35 (UDP-N-acetylglucosamine (UDP-GlcNAc) transporter), member 3)
- Bmp2 (bone morphogenetic protein 2)
- Tert (telomerase reverse transcriptase)
- Hoxb6 (homeobox B6)
- Cbx2 (chromobox 2)
- Bmpr2 (bone morphogenetic protein receptor type 2)

Exact source: MP:0003345
